Organism: Caenorhabditis elegans
Source: WormCat

Genes (124):
- nas-21 (Zinc metalloproteinase-like protein nas-21)
- nep-24 (NEPrilysin metallopeptidase family)
- nas-32 (Zinc metalloproteinase nas-32)
- C25E10.12 (UPF0046 protein C25E10.12)
- nas-37 (Zinc metalloproteinase nas-37)
- F09D12.2 (Peptidase_M13_N domain-containing protein)
- F42G10.1 (Peptidase_M13 domain-containing protein)
- nas-6 (Metalloendopeptidase;Zinc metalloproteinase nas-6)
- nep-16 (Peptidase M13 N-terminal domain-containing protein)
- nas-16 (Zinc metalloproteinase nas-16)
- T12E12.6 (Peptidase_M1 domain-containing protein)
- mppe-1 (Metallophosphoesterase 1 homolog)
- nas-19 (Zinc metalloproteinase nas-19)
- Y50D7A.13 (30S ribosomal protein S15;Peptidase metallopeptidase domain-containing protein)
- Y56A3A.2 (Membrane-bound transcription factor site-2 protease)
- mig-17 (Metalloprotease mig-17)
- Y19D10A.6 (Metalloendopeptidase)
- lap-2 (Putative aminopeptidase W07G4.4)
- Y71H2AM.11 (Peptidase M20 dimerization domain-containing protein)
- F39E9.6 (TMhelix containing protein)
- nas-8 (Zinc metalloproteinase nas-8)
- F47B8.8 (Aminopeptidase N-like N-terminal domain-containing protein)
- C44B7.11 (Putative endoplasmic reticulum metallopeptidase 1-B)
- pes-9 (Peptidase M20 dimerization domain-containing protein)
- nep-4 (Peptidase M13 C-terminal domain-containing protein)
- adt-2 (A disintegrin and metalloproteinase with thrombospondin motifs adt-2;Peptidase M12B domain-containing protein)
- F19C6.4 (Peptidase_M13 domain-containing protein;Peptidase_M13_N domain-containing protein)
- nep-19 (pseudo)
- F41C6.4 (Peptidase M13 N-terminal domain-containing protein;Peptidase_M13 domain-containing protein)
- nas-20 (Zinc metalloproteinase nas-20)
- ccpp-1 (Cytosolic carboxypeptidase 1)
- F27D9.7 (Peptidase M12B domain-containing protein)
- nas-18 (Zinc metalloproteinase nas-18)
- nep-13 (NEPrilysin metallopeptidase family)
- nas-33 (Zinc metalloproteinase nas-33)
- nas-15 (Zinc metalloproteinase nas-15)
- nas-28 (Zinc metalloproteinase nas-28)
- Y53F4B.20 (Aminopeptidase)
- R03G8.6 (Aminopeptidase)
- zmp-3 (Matrix metalloproteinase-C)
- VB0395L.1 (Aminopeptidase N-like N-terminal domain-containing protein)
- Y108F1.1 (pseudo)
- nas-38 (Zinc metalloproteinase nas-38)
- sup-17 (Disintegrin and metalloproteinase domain-containing protein 10 homolog)
- nas-13 (Zinc metalloproteinase nas-13)
- nep-7 (pseudo)
- toh-1 (Zinc metalloproteinase nas-26)
- gon-1 (A disintegrin and metalloproteinase with thrombospondin motifs gon-1;Peptidase M12B domain-containing protein)
- adt-3 (Peptidase M12B domain-containing protein)
- zmp-1 (Matrix metalloproteinase-A)
- adt-1 (A disintegrin and metalloproteinase with thrombospondin motifs adt-1;Peptidase M12B domain-containing protein)
- T28A11.20 (Peptidase_M13_N domain-containing protein)
- nep-17 (Peptidase_M13_N domain-containing protein)
- Y47C4A.1 (AAA_lid_3 domain-containing protein)
- Y67D8C.9 (Aminopeptidase)
- Y43F4A.1 (Leishmanolysin-like peptidase)
- ltah-1.1 (Aminopeptidase ltah-1.1)
- nas-31 (Zinc metalloproteinase nas-31)
- nep-22 (Neprilysin)
- nep-11 (Neprilysin-11)
- nas-10 (Zinc metalloproteinase nas-10)
- hch-1 (Zinc metalloproteinase nas-34)
- nas-11 (Zinc metalloproteinase nas-11)
- K03B8.6 (uncharacterized protein)
- nas-2 (Zinc metalloproteinase nas-2)
- nas-39 (Zinc metalloproteinase nas-39)
- T28A11.17 (Peptidase_M13 domain-containing protein)
- C17B7.8 (Peptidase_M13 domain-containing protein)
- nas-17 (Zinc metalloproteinase nas-17)
- timp-1 (NTR domain-containing protein)
- nep-26 (Neprilysin)
- nep-10 (NEPrilysin metallopeptidase family)
- nep-1 (Neprilysin-1)
- nep-21 (Neprilysin-2;Neprilysin-21)
- nas-14 (Zinc metalloproteinase nas-14)
- nas-3 (Zinc metalloproteinase nas-3)
- zmp-6 (Peptidase metallopeptidase domain-containing protein)
- B0495.7 (Putative endoplasmic reticulum metallopeptidase 1-A)
- nas-23 (Zinc metalloproteinase nas-23)
- C01F1.5 (Peptidase M12A domain-containing protein)
- nep-3 (NEPrilysin metallopeptidase family)
- pam-1 (Puromycin-sensitive aminopeptidase)
- nep-8 (Peptidase M13 C-terminal domain-containing protein;Peptidase_M13 domain-containing protein)
- nas-24 (Zinc metalloproteinase nas-24)
- nep-2 (Neprilysin-2)
- nep-6 (NEPrilysin metallopeptidase family)
- T02G6.11 (F-box domain-containing protein)
- Y19D10B.6 (Peptidase_M13 domain-containing protein)
- cpd-2 (Peptidase M14 domain-containing protein)
- nas-12 (Zinc metalloproteinase nas-12)
- lap-1 (Leucine aminopeptidase 1)
- spg-7 (AFG3-like protein spg-7)
- nas-27 (Zinc metalloproteinase nas-27)
- nep-5 (NEPrilysin metallopeptidase family)
- tag-275 (Peptidase M12B domain-containing protein)
- nep-9 (Neprilysin)
- nep-18 (Neprilysin)
- nep-25 (Peptidase M13 C-terminal domain-containing protein)
- adm-4 (Disintegrin and metalloproteinase domain-containing protein 17 homolog)
- C17B7.10 (Peptidase_M13_N domain-containing protein)
- zmp-5 (Peptidase metallopeptidase domain-containing protein)
- ccpp-6 (Cytosolic carboxypeptidase 6)
- nep-20 (NEPrilysin metallopeptidase family)
- Y42A5A.1 (Aminopeptidase)
- mnp-1 (Matrix non-peptidase homolog 1)
- nas-4 (Metalloendopeptidase;Zinc metalloproteinase nas-4)
- nas-5 (Zinc metalloproteinase nas-5)
- nep-15 (Peptidase M13 C-terminal domain-containing protein;Peptidase_M13_N domain-containing protein)
- adm-2 (Disintegrin and metalloproteinase domain-containing protein adm-2)
- nas-1 (Zinc metalloproteinase nas-1)
- zmp-2 (Matrix metalloproteinase-B)
- pepm-1 (Aminopeptidase N-like N-terminal domain-containing protein)
- R03G8.4 (pseudo)
- nep-12 (Neprilysin)
- nep-23 (NEPrilysin metallopeptidase family)
- nas-25 (Zinc metalloproteinase nas-25)
- zmp-4 (Hemopexin;Peptidase metallopeptidase domain-containing protein)
- nas-29 (Zinc metalloproteinase nas-29)
- nas-7 (Zinc metalloproteinase nas-7)
- nas-22 (Zinc metalloproteinase nas-22)
- nas-9 (Zinc metalloproteinase nas-9)
- T16G12.1 (Putative aminopeptidase-2)
- nas-30 (Zinc metalloproteinase nas-30)
- F49B2.6 (Aminopeptidase)

Category: Proteolysis general: metallopeptidase
